PANC0203
Homo sapiens, Harmonizome dataset CCLE Cell Line Gene Mutation Profiles

Set type: cell line
Association: gene-cell line associations by mutation of gene in cell line
Measurement: gene mutation by hybrid capture sequencing

Genes (78):
AAK1, ACACA, ADAM17, ADCK1, AKAP12, AKAP9, ALPK2, ARID1A, AURKC, BIRC5, CACNA1F, CACNB2, CCND3, CEP43, CHD1, CHD9, CLTCL1, CNTN6, COQ8A, CREB3L2, CYFIP1, EPHA6, EPO, FGFR3, FLI1,
FLT4, FMN2, FN1, GRIA3, GSDME, GUCY2C, HDLBP, HNF1A, IGF1R, ILK, ITGA7, KAT6B, KLK7, KRAS, LRRC7, MAML3, MAP3K14, MAP3K20, MAPKBP1, MECOM, MSH3, MYH11, MYH9, MYLK, NCAM1,
NPR1, NR1H2, OBSCN, PAX3, PDE4DIP, PGR, PHIP, PIK3C2G, PRKCA, PRKDC, RAPGEF2, RBPJ, RECQL4, RPS6KB1, SCARA5, SMAD4, STK25, STK31, TAB1, TMPO, TP53, TRIM33, TRPS1, TTBK1, TTN,
VEGFC, WNK3, XPO5
